esomeprazole pharmacokinetics pathway
Rattus norvegicus, Rat Genome Database Pathway Ontology annotations

The pathway of processing - absorption, distribution, metabolism or elimination - of esomeprazole, a compound in the class of proton pump inhibitors used in the treatment of acid-related disorders. Genetic variations can result in changes in the availability of the drug.

Identifier: PW:0002183
Parent terms: is a esomeprazole drug pathway
Evidence codes: ISO sequence orthology

Genes annotated directly (2):
- Atp4b (ATPase H+/K+ transporting subunit beta): ISO from SMPDB
- Atp4a (ATPase H+/K+ transporting subunit alpha): ISO from SMPDB
